PMC7397849-supp Gad.338681.120 Supplemental Table S1.xlsx-S1L Shared Genes 3Way overlap-Suppl Table S1L Shared Genes Between YAP1-MAMLD1 YAP1-FAM118B YAP1-TFE3 In Vitro Human Samples TFE3
Homo sapiens, Enrichr library Rummagene transcription factors

Study: PMC7397849
Set type: gene sets mined from supplementary tables of open-access papers
Resource: https://rummagene.com/

Genes (689):
A2M, ABCA4, ABL2, ABLIM1, ABRACL, ACAT2, ACE2, ACSL4, ACSS2, ACTBL2, ADAMTSL5, ADAP2, ADGRG6, ADI1, ADK, ADORA2B, ADPRH, ADRB2, AFAP1L1, AGMAT, AGPAT2, AGTR1, AHNAK, AIFM2, AJUBA,
ALDH1B1, ALDOC, ALOXE3, ALPL, ALS2CL, AMOTL2, ANGPTL4, ANKRD1, ANKRD13A, ANKRD2, ANKRD33B, ANXA1, ANXA13, ANXA3, AOPEP, AOX1, APLN, APOE, ARHGAP29, ARHGAP30, ARHGAP40, ARHGEF16, ARHGEF28, ARID3A, ARPC1B,
ASB5, ATAD3A, ATAD3B, ATAD3C, ATIC, ATP10D, ATP13A4, ATP1A3, ATP5F1B, ATP5MC3, ATP5MK, ATP6V0A4, ATP6V0C, ATP8B1, ATP8B2, AVPI1, BAIAP2L1, BBS7, BCAS1, BICDL1, BMP4, BMPER, BNC1, BNIP2, BOLA3,
BTN2A1, BTN2A2, BTN2A3P, BYSL, C1QBP, CACNA1E, CALHM5, CALM2, CAP1, CARD6, CASP4, CASP5, CAVIN1, CCBE1, CCDC141, CCDC59, CCDC68, CCDC80, CCDC86, CCK, CCL11, CCL13, CCL26, CCL8, CCN1,
CCNG1, CCNO, CCR7, CCT8, CD177, CD34, CD55, CD68, CD70, CD9, CDA, CDC37, CDH1, CDH13, CDK15, CDK18, CDKN2A, CDKN2B, CDO1, CDS1, CEACAM1, CEACAM21, CEACAM5, CEACAM6, CEACAM7,
CEBPD, CH25H, CHCHD10, CHMP4C, CHORDC1, CHST12, CITED2, CITED4, CLCF1, CLDN1, CLDN11, CLDN7, CLEC3B, CMAS, COBLL1, COL10A1, COL12A1, COL17A1, COMMD8, COTL1, CPA4, CPA5, CPEB1, CPED1, CPM,
CPNE8, CPPED1, CPVL, CREG1, CRHBP, CRIM1, CRYAB, CSF2RB, CSTB, CTIF, CTSL, CTSS, CTSV, CUEDC1, CYBRD1, CYC1, CYCS, CYLD, CYP4F11, CYP4F12, CYP4F2, CYP51A1, CYTH3, DAB2, DAPP1,
DCDC2, DDA1, DDR2, DDX47, DENND2C, DENND3, DLAT, DLX4, DMKN, DMTN, DOCK2, DOCK9, DOK7, DPP9, DPY19L2, DPY19L2P1, DPY19L2P2, DSG2, DUSP1, DUSP14, DUSP5, DYSF, EBNA1BP2, ECM1, EDN2,
EFHD2, EFNA5, EHD2, EIF2S3, EIF2S3B, EIF3B, EIF5A2, ELAPOR1, ELOC, EMG1, EML2, ENDOU, ENTREP1, EPAS1, EPDR1, EPHA2, ERO1A, ESRRA, ETF1, ETS1, EZR, F10, F13A1, FABP4, FAM117A,
FAM174A, FAS, FASN, FASTKD1, FAT4, FBXO27, FBXO32, FCMR, FDFT1, FDPS, FGF2, FHIP1A, FHIP2A, FKBP1A, FKBP1C, FLI1, FLNB, FLVCR2, FMN1, FOSB, FOSL2, FOXN2, FRMD3, FSTL3, FUCA1,
FUCA2, FXN, FXYD5, GADD45A, GADD45B, GALE, GALNT3, GALNT6, GALT, GBE1, GCAT, GCH1, GCLM, GDF15, GDPD5, GFPT1, GHITM, GIPR, GLRX, GNE, GOT1, GPD2, GPI, GPR160, GPRC5A,
GPSM3, GPX1, GPX3, GRK3, GRPEL1, GSTM3, GTF2F2, GTPBP4, GUCY1A2, H2BC13, HCCS, HERC3, HERC6, HEYL, HK2, HMCN1, HOXB9, HRNR, HSD17B7, HSP90AB1, HSP90AB3P, HSPA4L, HSPD1, HSPH1, HTATIP2,
IARS2, ICAM1, ICAM4, ICAM5, IDH3A, IFI30, IFIT2, IFIT3, IFRD2, IGFL2, IGFL3, IGFL4, IGSF23, IL12A, IL1A, IL1R1, IL24, IL33R, IL6R, IL7R, IQANK1, IRF5, IRX6, ISL2, ITGB2,
ITGBL1, ITPR3, IVNS1ABP, JCAD, KCNJ12, KCNJ18, KCTD4, KGD4, KLHL30, KLK10, KLRG2, KREMEN2, KRT18, KRT33A, LACTB, LAMA3, LAMC2, LATS2, LCP1, LIMD1, LIPA, LIPH, LMAN1, LOX, LPIN3,
LRRC32, LRRFIP2, LRRN4CL, LSR, LTF, LUM, LYAR, MAFF, MAFK, MAP2K3, MAP3K9, MAPK13, MAPK8, MATN3, MBLAC2, MBP, MDH1, MET, MGST1, MICA, MICAL2, MICB, MLKL, MMP12, MMP3,
MMP9, MSX1, MT1X, MT2A, MTHFD2, MVD, MX1, MX2, MYBBP1A, MYDGF, MYH2, MYL12A, MYL12B, MYL2, MYO19, MYO1C, MYOZ3, MYPN, NAA15, NABP1, NANS, NAPG, NCEH1, NCOA3, NDUFA12,
NDUFAF2, NEDD4L, NFASC, NFKBIE, NGF, NIBAN1, NIP7, NIPAL1, NIPAL3, NKIRAS1, NKX3-1, NNMT, NOCT, NOLC1, NOP14, NOPCHAP1, NPAS1, NPM1, NPPA, NPPB, NPW, NQO1, NR1D2, NR4A1, NRG1,
NRN1, NSDHL, NSUN2, NSUN5, NSUN5P2, NTN4, NUAK1, OGDH, OGFRL1, OLFML3, OSTM1, OTOGL, P2RX5, PALM2AKAP2, PANX2, PAPLN, PAPSS2, PAQR5, PATJ, PCDH20, PCLO, PCSK9, PCYT2, PDLIM2, PDP2,
PDZK1, PDZK1P1, PEAR1, PERP, PGF, PHLDB2, PIK3AP1, PIM1, PINK1, PIP5K1A, PITRM1, PKD1L2, PKP2, PLA2G3, PLCB4, PLCXD2, PLEKHG3, PLEKHG4, PLK2, PLSCR1, PLXNC1, PMM2, PNP, POLR3B, POLR3G,
POMP, POP1, POU2F2, PPCS, PPL, PPP1R3G, PRELP, PRKAG2, PRKCD, PROSER2, PRR13, PRR9, PRRG1, PRSS22, PSG1, PSG3, PSG4, PSG6, PSG7, PSG8, PSG9, PTGES, PTGR1, PTHLH, PTPN2,
PUDP, PUM3, PVR, PXDC1, PYGL, RAB11FIP4, RAB27B, RAB32, RABGGTB, RAC2, RALGPS2, RAPGEF3, RAPH1, RARS1, RASAL2, RASD2, RASGRF1, RASSF7, RBM24, RBMS3, RBP4, RBP7, RFK, RIMS2, RIMS4,
RND3, RNF6, RPF2, RPL22L1, RRAD, RSL1D1, RUSC2, S100A2, S100A3, S1PR1, SACK1H, SACM1L, SAMD4A, SARDH, SCG5, SCIN, SCNN1A, SCNN1B, SDC4, SEC61G, SEMA3B, SEMA3D, SERPINB12, SERPINB7, SERTAD2,
SETD7, SGK1, SGMS1, SGMS2, SH2D4A, SH2D5, SH3GL3, SH3RF2, SH3TC2, SHOC1, SIGLEC1, SIGLEC24P, SIGLECL1, SLAMF7, SLC12A7, SLC16A12, SLC20A2, SLC22A15, SLC22A5, SLC25A24, SLC25A32, SLC25A4, SLC2A14, SLC2A3, SLC39A14,
SLC3A2, SLC4A5, SLC50A1, SLC7A11, SLC7A14, SLC7A2, SLC7A5, SLC7A7, SLX9, SMPDL3B, SMTN, SNAPC3, SP6, SPHK1, SPRYD4, SPRYD7, SPTB, SQOR, SRM, STAMBPL1, STAP2, STARD4, STAT5A, STC2, STK26,
STK3, STPG1, STX11, STXBP1, STXBP2, STXBP6, STYK1, SUCLG2, SYBU, SYDE2, SYNGR2, SYNPO, TAF9, TANGO6, TBC1D4, TBX4, TCHH, TCIRG1, TEAD4, TEC, TENT5B, TENT5C, TFPI2, TGFBR2, THBS1,
THSD4, TIMM17A, TMBIM1, TMC6, TMEM120A, TMEM150A, TMEM154, TMEM184A, TMEM192, TMEM40, TMEM87B, TMPRSS11E, TNFAIP3, TNFSF9, TOMM34, TOMM40, TPCN1, TPD52, TPD52L2, TPRG1L, TRIB3, TRIM29, TRIM38, TRIP10, TRMT6,
TRNP1, TRUB1, TSC22D2, TSPYL2, TUBB6, TUFT1, TXN, TXNDC11, TXNRD1, TYW3, UACA, UAP1, UBE2G2, UCHL1, UCHL3, ULBP1, ULBP2, ULBP3, UNC13D, USP25, USP45, UTP4, VDAC2, VGF, VGLL3,
VSIR, VXN, WARS1, WBP2, WDR43, WFS1, WNT10A, WWC1, YBX3, YDJC, YOD1, YRDC, YWHAG, ZFAND1
